Organism: Homo sapiens
Source: Human Phenotype Ontology gene annotations

Genes with this phenotype in their diseases (1):
- OPHN1 (oligophrenin 1): intellectual developmental disorder, X-linked, syndromic, Billuart type (OMIM:300486, 1/5)

Phenotype: Disorganization of the anterior cerebellar vermis
Identifier: HP:0007065
Synonyms: Disorganisation of the anterior cerebellar vermis
Parent terms: is a Abnormal cerebellar vermis morphology
